Organism: Homo sapiens
Source: Rat Genome Database disease ontology annotations
Evidence codes: IAGP association of genotype and phenotype

Genes annotated directly (6):
- FUS (FUS DNA/RNA binding protein): IAGP from ClinVar PMID:19251627; IAGP from ClinVar PMID:25741868
- PLEKHG5 (pleckstrin homology and RhoGEF domain containing G5): IAGP from ClinVar PMID:25741868
- ERLIN1 (ER lipid raft associated 1): IAGP from ClinVar PMID:25741868
- SPG11 (SPG11 vesicle trafficking associated, spatacsin): IAGP from ClinVar PMID:25741868
- SYNE1 (spectrin repeat containing nuclear envelope protein 1): IAGP from ClinVar PMID:25741868
- ALS2 (alsin Rho guanine nucleotide exchange factor ALS2): IAGP from ClinVar; IAGP from ClinVar PMID:11586298; IAGP from ClinVar PMID:17576681; 3 more

Further genes annotated to more specific terms (2):
SETX, SPTLC1

Disease: Juvenile Amyotrophic Lateral Sclerosis
A degenerative disorder affecting upper MOTOR NEURONS in the brain and lower motor neurons in the brain stem and SPINAL CORD. Disease onset is usually before the age of 25. Clinical manifestations include progressive weakness, atrophy, FASCICULATION, hyperreflexia, DYSARTHRIA, dysphagia, and eventual paralysis of respiratory function. Pathologic features include the replacement of motor neurons with fibrous ASTROCYTES and atrophy of anterior SPINAL NERVE ROOTS and corticospinal tracts.
Identifier: DOID:9000276
Synonyms: ALSJ; JALS; juvenile ALS
Parent terms: is a amyotrophic lateral sclerosis
Child terms with annotated genes: amyotrophic lateral sclerosis type 2 (1); amyotrophic lateral sclerosis type 4 (1); amyotrophic lateral sclerosis type 5 (1); juvenile amyotrophic lateral sclerosis type 27 (1)
